SP100 (SP100 nuclear body protein)
Homo sapiens, ChEA3 tissue library, hematopoietic

Content: genes co-expressed with the factor in samples of this tissue

Co-expressed genes (300):
HNRNPA1P37 COX6CP6 DEFB123 RP11-515C16.7 MPC1L RP11-379J13.1 AC000111.4 RP11-268P4.2 RNF138P1 RP11-548K12.5 FRG2FP HMGB3P4 RP4-736I12.1 AC073135.3 FUNDC1 TLL1 RP11-1081L13.3 TUBA5P TEX47 OR10D5P MTCL3 ST13P14 NAA10 CLEC4C CCS
AC079355.1 SEBOX CDYL2 RNF138 SHQ1 ECPAS OR11H13P PRDM4 ZNF800 RP11-536C10.1 GAPDHP24 RHOT1P3 ATOH7 YBX1P6 FRG2LP TIAM2 OR10AG1 IL20RB H2ACP1 NLRP2B MIGA1 RPSAP40 CCDC162P HMGB1P18 TEX11
SNRPBP1 TAF5 MGLL ZCCHC9 ASB3 RP11-468N14.1 ABRAXAS1 AC009945.4 GSTO2 ABTB3 KNOP1 FRG2DP ZNF736P3Y MAGEB5 RP11-485O14.1 RP11-298E10.1 RP11-450H5.3 RP11-434J24.3 AC117947.1 RP11-629O4.1 RP11-571E6.4 KRT18P17 GPR139 TBX5 GAS2L1P2
GP5 RP3-416J7.1 KNOP1P4 AMDHD1 OR13H1 ANKRD20A8P ZNF603P TRAPPC12 BP-2189O9.2 OR1D3P ZSWIM5 RP11-402K9.1 RPS4XP10 HMGB1P12 SLC35G5 VDAC1 RP11-1281K21.9 DSTYK MUC20 SRIP2 RPL21P38 RP1-85D24.1 UPB1 TRIM4 RP1-85D24.2
GAPDHP37 FAM201B RP1-85D24.3 RP11-241F15.5 PDSS1P1 CHEK2 AC104651.3 DMBX1 ZNF123P ANKRD20A3P PIP5K1A SPPL2A CARS2 GEMIN2 PTCHD1 MRPS31P5 SRIP3 FNDC3A SPATA31C1 VN2R9P OFD1P6Y H2BC16P PAQR8 SKINT1L UMOD
DOP1B RP11-26C10.1 TSPY20P RP11-204E4.4 MYH13 FRK ZNF705A ACOT11 ZNF724 RP11-548K12.3 WDR27 ATP5MFP3 RP11-366M4.15 DCC KRT8P34 PIK3R3 CALML3 ANKRD18DP SLC4A8 TSPY6P ANKRD18A SH2D4A EXOSC1 RAB9BP1 PEX13
GSDMA CDHR4 ZNF670-ZNF695 GRAMD4P2 AP3B2 TTC7B GDF5-AS1 SHANK1 ANKRD20A11P TUBB8P4 KIF6 TMEM178B ITPRID1 GDPGP1 FLRT2 MSANTD1 MAP3K14 H2AC2P AC110926.4 AP4S1 TRBV5-2 LRP12 DBNDD1 CCNB3P1 GNB5
C4orf36 EPHX4 RP11-753C18.8 PON3 MTND4LP20 AC093084.1 RP13-77O11.12 IGLJ5 ACTRT2 VN1R28P ZNF506 KRTAP10-13P RP11-366M4.18 RP11-448K10.1 CCDC30 LARP7P4 RPS28P1 OR52Z1 OR8D2 OR5BN2P SLX9P1 MTERF1 DBF4B RP11-536C10.3 ANKRD20A17P
RP11-402P6.9 PDE11A WDR97 RP11-192N10.2 MUSK ELOA3DP KLK8 ADAMTSL3 CCDC90B NUGGC CYP2B6 ARHGEF10 RP6-218J18.2 BMP10 SNRPCP2 ZFP42 CNNM2 NALCN KLHL7 FAXC RP11-710E1.1 STMND1 NOPCHAP1 AP001425.14 PNPT1P1
LRRC49 PML DACT3 PAWR ZBTB8A BMP3 AOPEP HCN1 MTCO1P43 MMP13 RP11-402P6.15 RP11-822E23.5 SNAP23 OR52K2 FGF7P2 SLC5A11 ABHD17AP8 POU5F1P7 PRSS40A AC073135.4 MS4A4E CACNA1A NDUFB9P1 MTATP6P22 AC007326.1
CLEC12A PMP2 ATP5MGL RP5-925F19.1 CDADC1 HOXD11 RP11-333E13.4 HNF4A HSD17B1 RBMXP2 ZNF625 AL353662.1 RP11-416K24.1 CYP46A1 SCN2A IGHVII-30-43 SNRPCP17 EVPL FAM25C OR4A14P ERH CCDC140 LINC02914 AC098614.3 CES5A
RP11-358N4.3 NKX3-1 GRAMD4P3 OR6Q1 TLCD3B GRM1 NMNAT1P3 TSLIG3C GS1-541M1.2 OR7A3P ZNF471 RARB NPB HLA-F AS3MT EXOC6 HRG MRPS21P3 FAM227A RP11-41L14.1 TMPRSS15 LINC02572 TRAV36DV7 COLEC12 RP11-310N16.1
